Organism: Homo sapiens
Source: ChEA3, ENCODE ChIP-seq library
Content: genes bound by the factor in one ENCODE ChIP-seq experiment

Putative targets (1894):
AAGAB AAK1 AAMP ABCB8 ABCC5 ABCF2 ABCF3 ABL1 ABLIM2 ABRAXAS2 ACAD8 ACADVL ACBD5 ACLY ACOX3 ACP2 ACP6 ACSF3 ACTR1A ADARB1 ADAT1 ADAT2 ADAT3 ADCK1 ADO
ADPRS ADSS2 AFG1L AGAP1 AGO3 AHCTF1 AHCYL1 AHCYL2 AHDC1 AHSA1 AIDA AKAP8 AKIRIN2 AKT1S1 ALDH16A1 ALG10 ALG10B ALG14 ALG3 ALG8 ALKBH4 ALKBH8 AMMECR1L AMN1 ANAPC2
ANAPC5 ANGEL2 ANKMY2 ANKRD13A ANKRD13B ANKRD36B ANKRD40 ANTKMT AP1G1 AP2A1 AP2B1 AP2M1 AP2S1 AP3S2 APBA3 APH1A APLF AQR ARFRP1 ARHGAP1 ARHGAP44 ARID4B ARID5A ARL6 ARMC5
ARPP19 ARSK ARV1 ASB13 ASXL1 ATE1 ATG4A ATG4B ATG4C ATL3 ATP13A2 ATP5F1D ATP5MF ATP5MF-PTCD1 ATP5PF ATP5PO ATP6V0B ATP6V1G2 ATPAF2 ATPSCKMT ATXN7L2 AUP1 AURKA AURKAIP1 AZI2
B3GALNT2 B3GALT6 B4GALT7 BABAM1 BAD BANF1 BANP BAX BBIP1 BBS9 BCCIP BCKDK BCL2L12 BCL6 BCRP3 BDP1 BET1 BHLHE40 BICD2 BIRC5 BIVM BLOC1S5 BLOC1S5-TXNDC5 BMS1 BMS1P1
BMS1P4 BOD1 BOD1L1 BOLA1 BOLA2 BOLA2B BORCS8 BORCS8-MEF2B BRD3 BRD8 BRF2 BRMS1L BROX BTRC BUB1B BUB3 BZW2 C2CD3 CA11 CAB39L CACNA1F CALCOCO1 CALCOCO2 CALM3 CALR3
CAMLG CAND1 CANT1 CAPN10 CAPN15 CARD8 CARD8-AS1 CARS1 CASTOR2 CASTOR3P CATSPERG CBLL1 CBX1 CC2D1A CCAR2 CCDC117 CCDC124 CCDC126 CCDC142 CCDC146 CCDC150 CCDC157 CCDC163 CCDC18 CCDC191
CCDC22 CCDC25 CCDC28A CCDC57 CCDC59 CCDC86 CCDC90B CCND3 CCNT1 CCNT2 CCP110 CCPG1 CCT3 CCT5 CD2BP2 CD5 CDC123 CDC25A CDC26 CDC34 CDC40 CDC45 CDCA3 CDCA8 CDIPT
CDK11A CDK11B CDK19 CDK5 CDK5RAP1 CDK5RAP2 CDK8 CDK9 CDON CENPL CENPN CENPT CEP104 CEP162 CEP170 CEP290 CEP350 CEP57L1 CEP97 CERT1 CFDP1 CFL1 CHAC2 CHCHD3 CHCHD4
CHCHD6 CHEK2 CHEK2P2 CHFR CHMP2A CHMP4B CHRAC1 CIAO1 CIAO2A CIAO3 CIAPIN1 CIZ1 CLCN2 CLDN12 CLDND1 CLEC16A CLINT1 CLN3 CLP1 CLPB CLPP CLPTM1L CLPX CMPK1 CNIH4
CNOT1 CNOT4 CNPY2 CNPY4 CNTD1 COA3 COG3 COMMD2 COMMD9 COPE COPS2 COPS7B COQ10A COQ4 COQ9 COX16 COX19 COX7B COX7C CPAP CPEB3 CPEB4 CPOX CPPED1 CPSF1
CPSF4 CRADD CREB3 CREBL2 CRK CRTC2 CRYZL1 CSDE1 CSRNP2 CSTF1 CSTF2T CTAGE15 CTAGE4 CTAGE6 CTAGE9 CTDP1 CTF1 CTIF CTNS CTU1 CTU2 CUEDC2 CUL4A CWC22 CWC25
CWC27 CXXC1 CYB561D2 CYB5D1 CYP39A1 CYP4F11 CYP4F24P DAAM1 DARS2 DAZAP1 DBP DCAF1 DCAF10 DCAF17 DCAF6 DCAKD DCP1A DCTN2 DCTN5 DCUN1D3 DDA1 DDX1 DDX11L10 DDX11L2 DDX23
DDX25 DDX28 DDX47 DDX49 DDX51 DDX55 DEDD DENND1A DERL1 DESI2 DEXI DFFA DFFB DGAT1 DHX30 DHX33 DHX38 DHX8 DIAPH1 DIMT1 DISP3 DLG4 DLST DMAP1 DNAAF19
DNAJA3 DNAJB12 DNAJB13 DNAJC11 DNAJC17 DNAJC18 DNAJC28 DNLZ DNM1 DNM1L DNM2 DNMT1 DOCK4 DOHH DPAGT1 DPF1 DPH2 DPH7 DPM2 DPM3 DPP9 DPY19L4 DRC7 DSTYK DTX2
DUS1L DUS2 DUS3L DUX4 DUX4L2 DUX4L3 DUX4L4 DUX4L5 DUX4L6 DUX4L7 DUX4L8 DYM DYNC1H1 DYNC1I2 DYNC2I2 DYNC2LI1 DZANK1 EBLN3P ECE2 ECH1 EDC4 EDEM2 EDEM3 EED EEF1D
EFTUD2 EI24 EIF1AD EIF1B EIF1B-AS1 EIF2A EIF2B1 EIF2B4 EIF2D EIF2S2 EIF3B EIF3CL EIF4E EIF5B ELMOD3 ELOA3BP ELOA3P ELOC EMC4 EME2 EMG1 EML6 ENOX2 ENTREP3 ENY2
EPB41L4A-AS1 ERAL1 ERI3 ERO1B ERP44 ESCO2 ESPL1 ESS2 ETFDH ETV2 EWSR1 EXD2 EXD3 EXO1 EXOC4 EXOC6B EXOSC1 EXOSC4 FAH FAM138A FAM138B FAM138C FAM138D FAM138E FAM138F
FAM156B FAM168A FAM182B FAM185A FAM193B FAM234B FAM27B FAM27C FAM32A FAM53C FAM78A FAM86B1 FAM86C1P FAM89B FANCG FARSA FASTKD1 FBF1 FBXL16 FBXL18 FBXL19 FBXL19-AS1 FBXL9P FBXO15 FBXO31
FBXO38 FBXO45 FBXO46 FBXO48 FBXO9 FBXW11 FCSK FDPS FEM1A FEN1 FGD6 FGF7P3 FGF7P6 FHIT FIS1 FIZ1 FKBP1A FKBP1A-SDCBP2 FMNL2 FNTB FOXA3 FOXO4 FRG1BP FSD1 FTL
FTO FTSJ1 FTSJ3 FUZ FYCO1 GAB1 GABPA GALK2 GALM GAPVD1 GATB GATC GDAP1 GDE1 GEMIN6 GET3 GFM2 GFUS GGH GGPS1 GGT3P GGT5 GGTLC1 GGTLC2 GHITM
GIN1 GINS3 GLG1 GLIDR GLO1 GMPPA GMPR2 GOLGA3 GOLGA6L5P GPBP1L1 GPD1L GPKOW GPR108 GPR137 GPR32 GPT2 GRK4 GRWD1 GSK3A GSPT1 GSTCD GSTZ1 GTF2E1 GTF2H2 GTF2H2B
GTF2H2C GTF2H2C_2 GTF2H3 GTF2I GTF2IP1 GTF3C2 GTF3C3 GTF3C5 GTPBP2 GTSE1 GUSB GUSBP11 GUSBP2 GUSBP3 GUSBP4 H2BC18 H3C13 HACD2 HACE1 HAUS6 HAUS8 HBP1 HCFC1 HCFC1R1 HDAC8
HDHD5-AS1 HELQ HEMK1 HEXD HEXIM1 HEXIM2 HIC2 HIGD2A HIPK1 HIRA HIRIP3 HMBOX1 HMG20A HMGXB3 HOOK2 HSBP1 HSCB HSD11B1L HSD17B4 HSP90B1 HSPA13 HSPB6 HSPB9 HSPBP1 HSPH1
HTRA2 ICE1 IER2 IFRD2 IFT20 IFT56 IFT70A IFT70B IFT74 IGHMBP2 IGSF9 ILF3 IMP4 ING3 ING4 INO80B INO80B-WBP1 INO80E INPP5B INTS12 INTS9 INVS IPO13 IPO4 IPO7
IPO8 IPPK IQCH IQGAP3 IRF2BP1 IRF3 ISCU ISY1 ISY1-RAB43 ITPR1 ITSN1 IWS1 IZUMO1 JARID2 JMJD4 JMJD6 JOSD2 JRK JTB KAT2A KAT7 KATNAL1 KATNB1 KBTBD4 KBTBD6
KBTBD7 KBTBD8 KCNN3 KCTD10 KCTD21 KCTD5 KIAA0319L KIAA1143 KIAA1191 KIAA1328 KIF13B KIF15 KIF18A KIF20A KIF3C KLHDC3 KLHL24 KLHL28 KMT2B KMT2E KMT2E-AS1 KPNA1 KPTN KRR1 KYAT1
L3MBTL2 LAMTOR2 LANCL2 LARS1 LARS2 LAS1L LCORL LEMD2 LETM1 LHPP LIG1 LIN37 LIN54 LIN7B LINC00115 LINC00200 LINC00235 LINC00240 LINC00273 LINC01138 LINC01530 LLGL1 LMAN2 LMAN2L LMBRD2
LMNB2 LMTK3 LPXN LRGUK LRPAP1 LRPPRC LRRC40 LRRC41 LRRC45 LRRC8A LRSAM1 LRTOMT LRWD1 LSG1 LSM10 LTA4H LTN1 LUC7L LUC7L2 LYRM1 LYSMD1 LYSMD2 LZIC LZTR1 M6PR
MACC1 MACROD1 MAD2L1BP MAF1 MAGEA3 MAGEA6 MAMSTR MANF MAP1LC3B MAP2K5 MAP2K6 MAP3K10 MAP3K12 MAPKAPK5 MARCHF5 MARS1 MAT2A MAU2 MAX MBD3L2 MBD3L3 MBD3L4 MBD3L5 MBTPS2 MCEE
MCM3 MCM4 MCMBP MDH1 MEA1 MED11 MED15 MED18 MED23 MED24 MED27 MED29 MEN1 MEPCE METTL15 METTL17 METTL23 METTL3 METTL4 METTL8 MEX3A MFN2 MFSD11 MGRN1 MIB2
MIGA1 MIMS1 MINDY1 MINDY4 MIR1236 MIR1324 MIR1973 MIR22HG MIR2861 MIR3124 MIR3180-1 MIR3180-2 MIR3180-3 MIR3180-4 MIR3180-5 MIR320A MIR3648-1 MIR3652 MIR3675 MIR3917 MIR3960 MIR4426 MIR4485 MIR4516 MIR4651
MIR4727 MIR4738 MIR4781 MIR611 MIR636 MIR638 MIR663A MIR663B MITD1 MITF MKKS MKRN2 MKRN3 MMACHC MNAT1 MON1A MORF4L1 MORN1 MORN4 MPC2 MPHOSPH10 MPI MRPL1 MRPL11 MRPL19
MRPL20 MRPL21 MRPL24 MRPL3 MRPL30 MRPL32 MRPL33 MRPL39 MRPL40 MRPL42 MRPL44 MRPL47 MRPL50 MRPL54 MRPL55 MRPL58 MRPL9 MRPS15 MRPS18C MRPS22 MRPS25 MRPS26 MRPS27 MRPS31 MRPS34
MSL3 MST1 MST1P2 MTERF4 MTFP1 MTG1 MTIF2 MTM1 MTMR8 MTMR9 MTOR MTR MTRF1 MTRNR2L1 MTRNR2L10 MTRNR2L2 MTRNR2L3 MTRNR2L6 MTRNR2L8 MTTP MUS81 MUTYH MVB12A MYBL1 MYL12B
MYL6B MYLK-AS1 MYO9B MYORG MZF1 N4BP2L2 NAA38 NAPB NAPEPLD NARS1 NAT10 NBPF10 NBPF15 NBPF9 NCDN NCLN NCOA3 NDC1 NDC80 NDUFA13 NDUFA3 NDUFA7 NDUFB10 NDUFB2 NDUFB5
NDUFS3 NDUFS7 NDUFV1 NEDD8 NEDD8-MDP1 NELFA NELFB NFATC2IP NFKBIB NFKBIL1 NFXL1 NICN1 NKIRAS1 NME1 NME1-NME2 NME3 NMNAT1 NMT1 NOC4L NOL7 NOLC1 NOMO1 NOP14 NOP16 NOP53
NOS3 NOSIP NOXA1 NPIPB3 NPL NPRL2 NR1D1 NR1H2 NR1H3 NR6A1 NSA2 NSL1 NSUN5P1 NSUN5P2 NT5C3A NTAN1 NTHL1 NUCB1 NUDCD1 NUDCD3 NUDT13 NUDT5 NUF2 NUMA1 NUP107
NUP153 NUP205 NUP214 NUTF2 OAZ3 ODAD3 OPA1 OR2A20P OR2A9P OR4F16 OR4F21 OR4F29 OR4F3 ORMDL3 OSCAR OTOAP1 OTUD4 OVCA2 OXSR1 PA2G4 PABPC1 PACC1 PACRG PAF1 PAFAH1B3
PAFAH2 PAK2 PALB2 PANK3 PANK4 PARG PASK PCED1A PCID2 PCIF1 PCM1 PDCD10 PDCD2 PDCD6 PDE6D PDIA5 PDXDC1 PDXDC2P PEAK1 PEF1 PELI1 PEMT PEX12 PEX13 PEX26
PEX3 PFDN4 PFN1P2 PGBD4 PGM2L1 PHACTR4 PHB1 PHB2 PHF12 PHF13 PHF23 PHF8 PHLPP1 PI4KA PI4KAP1 PI4KAP2 PIERCE2 PIGG PIGU PIH1D1 PIP4K2B PKD1 PKD1P1 PLAA PLEKHA1
PLEKHB1 PLOD3 PLPP7 PMM2 PMS2P2 PMS2P3 PMS2P5 PNISR PNKD PNPLA6 POC1A POGLUT2 POLG POLK POLR1A POLR1B POLR1G POLR2E POLR2H POLR2J POLR2J2 POLR2J3 POLR2J4 POLR2L POLR3D
POLR3F POLRMT POM121 POM121C POM121L10P POM121L1P POM121L4P POM121L8P POM121L9P POMT2 POMZP3 POP1 POR PPCDC PPIAL4D PPIAL4E PPIAL4F PPIAL4G PPIB PPIL2 PPME1 PPP1R12B PPP1R12C PPP1R13L PPP1R14B
PPP1R7 PPP2R3C PPP2R5B PPP4R3B PPP6C PPRC1 PRAMEF11 PRAMEF15 PRAMEF4 PRAMEF5 PRAMEF6 PRAMEF9 PRCC PRDM10 PRDM10-DT PRDM15 PRDX2 PRIM1 PRKCI PRKCSH PRKDC PRKN PRMT6 PRORP PRPF19
PRPF31 PRPF4 PRPF6 PRPSAP1 PRR14 PRR19 PRRG2 PRUNE1 PSCA PSENEN PSMA2 PSMB1 PSMB4 PSMB5 PSMB6 PSMC3 PSMC4 PSMC5 PSMD10 PSMD11 PSMD2 PSMD4 PSMD8 PSME3 PSMG3
PSMG3-AS1 PTBP1 PTCD1 PTCD2 PTCD3 PTDSS2 PTMA PTOV1 PTP4A2 PTPN23 PTRH1 PURG PUS10 PUS3 QTRT2 R3HDM1 RAB1A RAB1B RAB29 RAB30 RAB34 RAB5C RAB6A RAB7A RAB8B
RABAC1 RABL3 RACGAP1 RAD18 RAD51 RAD51B RALBP1 RALGAPA2 RANBP1 RANBP10 RANGAP1 RBBP5 RBBP9 RBL1 RBL2 RBM28 RBM41 RBM6 RBSN RCAN1 RCN3 RDH10 RDH11 RDH14 RER1
RETSAT REXO1L1P REXO1L2P REXO2 REXO4 RFX1 RFXANK RGS5 RHBDD3 RIC8B RIDA RIMBP3 RIMBP3B RIMBP3C RMND5A RNASEH2A RNASEH2C RNF103-CHMP3 RNF121 RNF123 RNF166 RNMT RNU11 RPA2 RPGRIP1L
RPIA RPL12 RPL15 RPL18A RPL23A RPL23AP53 RPL27 RPL29 RPL32 RPL32P3 RPL35 RPL37 RPL6 RPL7 RPL8 RPLP2 RPP30 RPP40 RPRD1B RPS11 RPS13 RPS17 RPS19 RPS20 RPS25
RPS26 RPS27 RPS27A RPS28 RPS3 RPS6KB1 RPS6KB2 RPS7 RRAS RRM1 RRP1 RRP15 RRS1 RSBN1 RSU1 RTEL1 RTEL1-TNFRSF6B RTTN RUMY1 RUMY2 RUMY4 S100PBP SAMD10 SAMD13 SAP30
SAR1B SART3 SASS6 SBDS SBDSP1 SCAF1 SCAMP3 SCAMP4 SCAND1 SCAND2P SCNM1 SCRIB SCYL3 SDCCAG8 SDF4 SDHAF3 SEC11C SEC13 SEC22B SEC23IP SEC61A1 SEL1L SEPTIN7P2 SEPTIN7P9 SERBP1
SERP1 SERPINI1 SERTAD3 SESN1 SESN2 SETDB2 SETMAR SF3A1 SF3A3 SF3B2 SF3B5 SFSWAP SFXN5 SGF29 SH2B1 SH3BGRL2 SH3BP5L SHARPIN SHKBP1 SHMT2 SHOC2 SHPK SIGLEC8 SIPA1L3 SIRT2
SIRT4 SKIC3 SKP2 SLC12A6 SLC19A1 SLC25A19 SLC25A27 SLC25A44 SLC25A53 SLC27A4 SLC29A2 SLC31A2 SLC35A1 SLC35A3 SLC35B4 SLC35E2A SLC35E2B SLC37A3 SLC38A7 SLC38A9 SLC39A13 SLC39A3 SLC44A1 SLC4A2 SLC68A1
SLC71A2 SLC71A3P SLF2 SLMAP SLX1A SLX1A-SULT1A3 SLX1B SLX1B-SULT1A4 SLX9 SMARCAL1 SMCR8 SMG5 SMG7 SMG7-AS1 SMG8 SMIM11 SMN1 SMN2 SMPD3 SMUG1 SNAP29 SNAP47 SNAPC3 SNAPIN SNAR-B1
SNAR-B2 SNAR-C1 SNAR-C2 SNAR-C3 SNAR-C4 SNAR-C5 SNAR-D SNHG12 SNORA13 SNORA16A SNORA44 SNORA52 SNORA61 SNORA7A SNORD12 SNORD12B SNORD12C SNORD15A SNORD1C SNORD35B SNORD42B SNORD54 SNORD60 SNW1 SNX1
SNX14 SNX16 SNX17 SNX27 SNX3 SP4 SPAG8 SPAST SPC25 SPCS2 SPDYE1 SPDYE2 SPDYE5 SPDYE6 SPDYE7P SPECC1 SPEF1 SRCAP SREK1IP1 SRGAP2B SRRM2 SRSF11 SRSF2 SSBP1 SSNA1
SSR2 SSR3 SSR4P1 SSU72 ST3GAL2 STAG3L1 STAG3L2 STAG3L3 STARD10 STAU1 STK25 STK40 STMN1 STOML2 STRADB STRIP1 STRN STX10 STX16 STX16-NPEPL1 STX18 STX18-AS1 STX4 STXBP5 SUCLG1
SUFU SUGP1 SUPT4H1 SUPT5H SWT1 SYMPK SYNGR4 SYT3 SYT5 TAB3 TACC3 TACO1 TAF6 TAF8 TANGO6 TARBP2 TARDBP TATDN3 TBC1D14 TBC1D17 TBC1D22B TBC1D23 TBC1D3 TBC1D31 TBC1D3B
TBC1D3C TBC1D3F TBC1D3G TBC1D3H TBC1D3P1-DHX40P1 TBC1D3P2 TBC1D8B TBL3 TBP TBX6 TCEANC2 TCOF1 TCP10L3 TCP11L1 TEFM TEKT4P2 TERF2 TFAP4 TFEB TFPT THAP1 THAP11 THAP2 THAP4 THEM4
THOC3 THOC6 THRAP3 THSD1P1 THYN1 TIAL1 TIGD5 TIGD6 TIMM13 TIMM21 TIMM22 TIMMDC1 TLN1 TM4SF19 TM4SF19-DYNLT2B TM9SF1 TM9SF4 TMED10 TMED5 TMED9 TMEM101 TMEM102 TMEM109 TMEM11 TMEM115
TMEM127 TMEM128 TMEM129 TMEM131 TMEM143 TMEM147 TMEM150A TMEM160 TMEM161A TMEM17 TMEM186 TMEM187 TMEM191A TMEM191B TMEM191C TMEM208 TMEM214 TMEM217 TMEM222 TMEM242 TMEM33 TMEM41A TMEM43 TMEM59 TMEM69
TMEM79 TMEM88 TMEM94 TMIGD2 TMOD2 TMOD3 TMTC3 TMUB1 TNFAIP1 TNPO2 TNPO3 TOB2 TOE1 TOGARAM1 TOP3A TOP3B TOR1A TOR1AIP1 TOR1AIP2 TOR1B TOR2A TP53 TP53TG3 TP53TG3B TP53TG3C
TPGS1 TPGS2 TPI1P2 TPR TPX2 TRAF7 TRAK2 TRAPPC2B TRAPPC3 TRAPPC4 TRIAP1 TRIM16 TRIM23 TRIP10 TRIP4 TRMT10A TRMT10B TRMT13 TRMT1L TRMT2A TRMT44 TRMT61B TRPC4AP TRUB1 TRUB2
TSC2 TSFM TSLIG3B TSN TSNARE1 TSNAX TSNAX-DISC1 TSNAXIP1 TSPAN4 TSSC4 TSSK6 TTBK2 TTC1 TTC13 TTC16 TTC31 TTC33 TTC4 TTI1 TTI2 TTLL11 TTLL4 TUBD1 TUFM TULP2
TVP23B TXLNG TXNDC9 TXNL4B TYW1 TYW1B U2AF1L4 U2AF2 UBA1 UBA52 UBAC1 UBALD1 UBAP2 UBE2D1 UBE2H UBE2N UBE2Q1 UBE2Q2P2 UBE2V1 UBE3B UBL3 UBL7 UBQLN4 UBR2 UBXN4
UBXN8 UCKL1 UFD1 UFSP2 ULK4 UNK UQCR10 UQCRC2 UQCRH UROS USE1 USF1 USP16 USP30 USP31 USP35 USP42 USP48 USP5 UTP11 UTP3 VAPA VCPIP1 VEZT VKORC1
VMA22 VPS16 VPS41 VPS45 VPS4B VPS50 VRK1 VRK3 VTI1B WAPL WASF1 WASH2P WASH3P WASH5P WASH7P WASHC1 WASHC2A WASHC2C WASHC2EP WASHC3 WASHC4 WBP2 WDFY2 WDPCP WDR11
WDR18 WDR24 WDR53 WDR59 WDR70 WDR74 WDR81 WDR83OS WDR87 WDTC1 WIPF2 WNK1 WRAP53 WRAP73 WRN WRNIP1 WWOX XAB2 XIST XPO6 XPOT XRRA1 YARS1 YDJC YIPF2
YJU2 YWHAG ZBED6 ZBTB17 ZBTB40 ZBTB45 ZBTB7A ZC3H11A ZC3HC1 ZCCHC7 ZCCHC8 ZCWPW1 ZDHHC14 ZDHHC16 ZFAND3 ZFAS1 ZFC3H1 ZFP1 ZFP14 ZFP37 ZFP90 ZFP91 ZFP91-CNTF ZFR ZFYVE1
ZFYVE19 ZFYVE28 ZGPAT ZKSCAN5 ZMAT5 ZMIZ1 ZMPSTE24 ZNF10 ZNF112 ZNF133 ZNF134 ZNF140 ZNF146 ZNF155 ZNF165 ZNF169 ZNF17 ZNF174 ZNF175 ZNF180 ZNF181 ZNF184 ZNF189 ZNF2 ZNF200
ZNF211 ZNF219 ZNF221 ZNF222 ZNF223 ZNF224 ZNF225 ZNF226 ZNF227 ZNF230 ZNF233 ZNF234 ZNF235 ZNF239 ZNF24 ZNF25 ZNF26 ZNF260 ZNF263 ZNF268 ZNF274 ZNF276 ZNF277 ZNF283 ZNF284
ZNF285 ZNF286A ZNF286B ZNF3 ZNF300 ZNF304 ZNF317 ZNF32 ZNF324B ZNF331 ZNF335 ZNF337 ZNF33A ZNF343 ZNF345 ZNF350 ZNF354A ZNF354B ZNF358 ZNF37A ZNF37BP ZNF384 ZNF408 ZNF416 ZNF417
ZNF419 ZNF420 ZNF436 ZNF444 ZNF446 ZNF449 ZNF45 ZNF451 ZNF460 ZNF473 ZNF484 ZNF485 ZNF500 ZNF513 ZNF524 ZNF527 ZNF530 ZNF546 ZNF547 ZNF548 ZNF549 ZNF551 ZNF552 ZNF554 ZNF565
ZNF566 ZNF567 ZNF569 ZNF570 ZNF571 ZNF573 ZNF582 ZNF583 ZNF584 ZNF585A ZNF586 ZNF587 ZNF589 ZNF596 ZNF599 ZNF605 ZNF613 ZNF614 ZNF624 ZNF628 ZNF646 ZNF649 ZNF658 ZNF668 ZNF684
ZNF688 ZNF689 ZNF691 ZNF717 ZNF721 ZNF74 ZNF747 ZNF749 ZNF768 ZNF770 ZNF774 ZNF776 ZNF782 ZNF785 ZNF79 ZNF790 ZNF8 ZNF805 ZNF815P ZNF837 ZNF84 ZNF850 ZNF862 ZNF879 ZNF883
ZNFX1 ZNG1A ZNG1B ZNG1C ZNG1E ZNG1F ZNHIT1 ZNHIT2 ZNRD2 ZRANB3 ZSCAN12 ZSCAN2 ZSCAN20 ZSCAN22 ZSCAN25 ZSCAN32 ZSWIM8 ZUP1 ZW10

Experiment (factor, cell type, genome): SIX5 K562 HG19
